Endothelin-1 (EDN1)
Therapeutic Target Database, literature-reported target

Gene: EDN1
Synonyms: Preproendothelin-1; PPET1
Class: Endothelin/sarafotoxin
Function: Endothelins are endothelium-derived vasoconstrictor peptides.

Drugs by highest clinical status
Discontinued in Phase 2: Tetramethylpyrazine (modulator)
